Organism: Danio rerio
Source: FishEnrichr library GO Biological Process 2018
Set type: genes annotated to a Gene Ontology biological process

Genes (40):
- osr1 (odd-skipped related transcription factor 1)
- bbs1 (Bardet-Biedl syndrome 1)
- tbx5b (T-box transcription factor 5b)
- rspo2 (R-spondin 2)
- foxc1a (forkhead box C1a)
- cul4a (cullin 4A)
- sox9a (SRY-box transcription factor 9a)
- bbs7 (Bardet-Biedl syndrome 7)
- aldh7a1 (aldehyde dehydrogenase 7 family, member A1)
- cyp26c1 (cytochrome P450 family 26 subfamily C member 1)
- aldh1a2 (aldehyde dehydrogenase 1 family, member A2)
- dhrs9 (dehydrogenase/reductase 9)
- ap1g1 (adaptor related protein complex 1 subunit gamma 1)
- shox (shox homeobox)
- lef1 (lymphoid enhancer binding factor 1)
- chsy1 (chondroitin sulfate synthase 1)
- pi4k2b (phosphatidylinositol 4-kinase type 2 beta)
- extl3 (exostosin like glycosyltransferase 3)
- dlx5a (distal-less homeobox 5a)
- pax1b (paired box 1b)
- fgf16 (fibroblast growth factor 16)
- rarab (retinoic acid receptor, alpha b)
- kctd10 (potassium channel tetramerization domain containing 10)
- pdlim7 (PDZ and LIM domain 7)
- tbx5a (T-box transcription factor 5a)
- col1a1a (collagen, type I, alpha 1a)
- prdm1a (PR domain containing 1a, with ZNF domain)
- osr2 (odd-skipped related transciption factor 2)
- foxl1 (forkhead box L1)
- met (MET proto-oncogene, receptor tyrosine kinase)
- shha (sonic hedgehog signaling molecule a)
- bhlha9 (basic helix-loop-helix family, member a9)
- rnf2 (ring finger protein 2)
- tcf7 (transcription factor 7)
- ext2 (exostosin glycosyltransferase 2)
- fgf24 (fibroblast growth factor 24)
- arl6 (ARF like GTPase 6)
- lama5 (laminin subunit alpha 5)
- sec23a (Sec23 homolog A, coat complex II component)
- dlx6a (distal-less homeobox 6a)

Set: pectoral fin development (GO:0033339)
